Ppard (peroxisome proliferator activator receptor delta)
Mus musculus, RegNetwork

Targets (50):
Acadl, Acox1, Acox2, Acox3, Angptl4, Apc, Bcl6, Cdkn1c, Cpt1a, Cpt1b, Cpt1c, Esr2, Esrrb, Esrrg, Fabp3, Hnf4a, Hsd11b2, Ilk, Lpl, Med1, Ncor2, Nr0b1, Nr0b2, Nr1d1, Nr1d2,
Nr1h3, Nr1h4, Nr1i2, Nr1i3, Nr2c2ap, Nr2e1, Nr2f6, Nr4a1, Nr4a2, Nr5a1, Nr5a2, Nrbf2, Pdpk1, Plin2, Pparg, Ptgs2, Rarg, Rorc, Rxra, Rxrb, Rxrg, Thrb, Ubc, Ucp1, Vdr
